Organism: Drosophila melanogaster
Source: Gene Ontology annotations
Aspect: molecular function
Evidence codes: IBA biological aspect of ancestor; IDA direct assay; IEA electronic annotation

Genes annotated directly (1):
- Ssadh: enables, IDA PMID:18252249; IEA; IBA

GO term: succinate-semialdehyde dehydrogenase (NAD+) activity
Catalysis of the reaction: succinate semialdehyde + NAD+ + H2O = succinate + NADH + H+.
Identifier: GO:0004777
Parent terms: is a aldehyde dehydrogenase (NAD+) activity; is a succinate-semialdehyde dehydrogenase [NAD(P)+] activity
